Organism: Bos taurus
Source: Gene Ontology annotations
Aspect: biological process
Evidence codes: IBA biological aspect of ancestor; IEA electronic annotation; ISS sequence or structural similarity

Genes annotated directly (2):
- NRN1 (neuritin 1): involved in, IBA
- TNN (tenascin N): involved in, IBA

Genes annotated directly: involved in, IEA (6):
- FLRT3 (fibronectin leucine rich transmembrane protein 3)
- PLXNA3 (plexin A3)
- TSC22D4 (TSC22 domain family member 4)
- PRICKLE1 (prickle planar cell polarity protein 1)
- S100B (S100 calcium binding protein B)
- FLRT1 (fibronectin leucine rich transmembrane protein 1)

Genes annotated directly: involved in, ISS (5):
- ALCAM (activated leukocyte cell adhesion molecule)
- BSG (basigin)
- CTNNB1 (catenin beta 1)
- IMPACT (impact RWD domain protein)
- SLC39A12 (solute carrier family 39 member 12)

Further genes annotated to more specific terms (14):
SSNA1, CYFIP2, TMEM108, CDKL3, EDN1, LOC112442392, SEMA5B, NRP2, LLPH, SLIT1, EDNRA, CYFIP1, EDN2, SEMA5A

GO term: neuron projection extension
Long distance growth of a single neuron projection involved in cellular development. A neuron projection is a prolongation or process extending from a nerve cell, e.g. an axon or dendrite.
Identifier: GO:1990138
Synonyms: neuron process extension; neuron protrusion extension; neuronal cell projection extension
Parent terms: is a developmental cell growth; is a developmental growth involved in morphogenesis; part of neuron projection morphogenesis
Child terms with annotated genes: axon extension (10); dendrite extension (6); sympathetic neuron projection extension (2)
